Organism: Mus musculus
Source: MSigDB 2026.2.Mm, Mammalian Phenotype Ontology

Members (5):
- En1 (engrailed 1)
- Hr (Hr, lysine demethylase and nuclear receptor corepressor)
- Itgb2 (integrin beta 2)
- Lama5 (laminin, alpha 5)
- Sgk3 (serum/glucocorticoid regulated kinase 3)

Set: MP_ABNORMAL_HAIR_FOLLICLE_DERMAL_PAPILLA_MORPHOLOGY
any structural anomaly of the mesodermal signaling center of the hair follicle consisting of closely packed specialized mesenchymal fibroblasts
Exact source: MP:0003813
